Gene list: Pachyonychia congenita
Species: Homo sapiens
Database: Enrichr library Rare Diseases GeneRIF ARCHS4 Predictions
Set type: genes associated with a disease
Resource: https://www.ncbi.nlm.nih.gov/gene/about-generif

Genes (200):
A2ML1, AADACL2, ABCA12, ADGRF4, AHNAK2, ALOX12B, ALOXE3, ALS2CL, ANXA8, ANXA8L1, AQP3, ASPRV1, BNC1, BPIFC, C1orf116, CALML3, CALML5, CAPNS2, CARD18, CASP14, CDH3, CDSN, CERS3, CLCA2, CLDN1,
CLTB, CNFN, CNOT12, COL17A1, COL7A1, CPA4, CRCT1, CRYBG2, CSTA, CTC-518B2.8, CWH43, DEFB103B, DEFB4A, DEFB4B, DMKN, DSC1, DSC2, DSC3, DSG1, DSG3, DSP, DUOXA1, DUSP7, EHF, EVPL,
FAM25A, FAM25BP, FAT2, FERMT1, FGFBP1, FLG, FLG2, FOXN1, GJB2, GJB3, GJB4, GJB5, GJB6, GLTP, GPR87, GRHL3, GSDMA, HAS3, HR, IFFO2, IGFL3, IL20RB, IL36G, IL36RN, IL37,
IRF6, ITGA6, ITGB6, ITPKC, IVL, JUP, KCTD11, KLF5, KLK10, KLK13, KLK5, KLK7, KLK8, KPLCE, KPRP, KRT1, KRT10, KRT14, KRT16, KRT16P3, KRT16P4, KRT17, KRT17P2, KRT2, KRT5,
KRT6A, KRT6B, KRT6C, KRT75, KRT77, KRTDAP, LAD1, LAMA3, LAMB3, LAMC2, LCE1A, LCE1B, LCE1C, LCE1E, LCE1F, LCE2A, LCE2B, LCE2C, LCE2D, LCE3D, LCE3E, LCE6A, LGALS7, LGALS7B, LIPM,
LORICRIN, LY6D, LY6G6C, LYPD3, MAP3K6, MICALL1, MMP10, MPZL2, NCCRP1, NDRG1, NECTIN1, NECTIN4, NLRP10, PERP, PGLYRP3, PGLYRP4, PI3, PKP1, PKP3, PLA2G2F, PLA2G4D, PLA2G4E, PLA2G4F, PLCH2, PNLIPRP3,
POF1B, PPL, PSAPL1, PTHLH, RDH12, RNASE7, RNF39, RP1-20N18.10, S100A14, S100A7, S100A7A, SACK1B, SACK1C, SACK1G, SBSN, SCEL, SDC1, SDR9C7, SEMA3F, SERINC2, SERPINA12, SERPINB12, SERPINB13, SERPINB4, SERPINB5,
SERPINB7, SFN, SLC10A6, SLURP1, SNX33, SPINK5, SPRR1A, SPRR1B, SPRR2A, SPRR2B, SPRR2D, SPRR2E, SPRR2F, SPRR2G, SULT2B1, TACSTD2, TGM1, TMEM86A, TNS4, TP63, TRIM29, WFDC12, WFDC5, XKRX, ZNF750
